Organism: Xenopus tropicalis
Source: Alliance of Genome Resources disease annotations
Evidence codes: IEA electronic annotation

Associated genes (54):
- tet2 (tet methylcytosine dioxygenase 2): marker via orthology, IEA based on TET2 (Hsa)
- stat3.2 (signal transducer and activator of transcription 3, gene 2): marker via orthology, IEA based on STAT3 (Hsa)
- LOC101730710 (glutathione S-transferase P 1): marker via orthology, IEA based on GSTP1 (Hsa)
- myd88 (myeloid differentiation primary response 88): implicated via orthology, IEA based on MYD88 (Hsa)
- stat1 (signal transducer and activator of transcription 1): implicated via orthology, IEA based on STAT1 (Hsa)
- mapk1 (mitogen-activated protein kinase 1): implicated via orthology, IEA based on MAPK1 (Hsa)
- gsto2 (glutathione S-transferase omega 2): marker via orthology, IEA based on GSTO1 (Hsa)
- hmgb1 (high mobility group box 1): marker via orthology, IEA based on Hmgb1 (Rno)
- jak2 (Janus kinase 2 (a protein tyrosine kinase)): marker via orthology, IEA based on JAK2 (Hsa) | implicated via orthology, IEA based on JAK2 (Hsa)
- eef2.2 (eukaryotic translation elongation factor 2, gene 2): marker via orthology, IEA based on EEF2 (Hsa)
- chd4 (chromodomain helicase DNA binding protein 4): implicated via orthology, IEA based on CHD4 (Hsa)
- srsf4 (serine/arginine-rich splicing factor 4): marker via orthology, IEA based on SRSF4 (Hsa)
- smc2 (structural maintenance of chromosomes 2): implicated via orthology, IEA based on SMC2 (Hsa)
- ca12 (carbonic anhydrase XII): marker via orthology, IEA based on CA12 (Hsa)
- bax (BCL2-associated X protein): implicated via orthology, IEA based on BAX (Hsa)
- srsf5 (serine/arginine-rich splicing factor 5): marker via orthology, IEA based on SRSF5 (Hsa)
- slc67a1 (solute carrier family 67 member 1): marker via orthology, IEA based on SLC67A1 (Hsa)
- stat5b (signal transducer and activator of transcription 5B): implicated via orthology, IEA based on STAT5A (Hsa), STAT5B (Hsa)
- gstk1 (glutathione S-transferase kappa 1): marker via orthology, IEA based on GSTK1 (Hsa)
- LOC100490385 (glutathione S-transferase P 1): marker via orthology, IEA based on GSTP1 (Hsa)
- daxx (death-associated protein 6): marker via orthology, IEA based on DAXX (Hsa)
- rac1 (Rac family small GTPase 1): marker via orthology, IEA based on RAC1 (Hsa)
- mgmt (O-6-methylguanine-DNA methyltransferase): marker via orthology, IEA based on Mgmt (Rno)
- mmp2 (matrix metallopeptidase 2): marker via orthology, IEA based on MMP2 (Hsa)
- gata1 (GATA binding protein 1): implicated via orthology, IEA based on GATA1 (Hsa)
- rnaset2 (ribonuclease T2): implicated via orthology, IEA based on RNASET2 (Hsa)
- pcsk5 (proprotein convertase subtilisin/kexin type 5): marker via orthology, IEA based on PCSK5 (Hsa)
- pik3ca (phosphatidylinositol-4,5-bisphosphate 3-kinase catalytic subunit alpha): implicated via orthology, IEA based on PIK3CA (Hsa)
- gstt1 (glutathione S-transferase theta 1): marker via orthology, IEA based on GSTT1 (Hsa)
- stat6 (signal transducer and activator of transcription 6): implicated via orthology, IEA based on STAT6 (Hsa)
- csf1r (colony stimulating factor 1 receptor): implicated via orthology, IEA based on CSF1R (Hsa)
- bcl2 (B-cell CLL/lymphoma 2): marker via orthology, IEA based on BCL2 (Hsa)
- map2k7 (mitogen-activated protein kinase kinase 7): implicated via orthology, IEA based on MAP2K7 (Hsa)
- srsf6 (serine/arginine-rich splicing factor 6): marker via orthology, IEA based on SRSF6 (Hsa)
- fosl1 (FOS-like antigen 1): marker via orthology, IEA based on FOSL1 (Hsa)
- ctnnb1 (catenin beta 1): implicated via orthology, IEA based on Ctnnb1 (Rno)
- src (SRC proto-oncogene, non-receptor tyrosine kinase): implicated via orthology, IEA based on SRC (Hsa)
- pfas (phosphoribosylformylglycinamidine synthase): marker via orthology, IEA based on PFAS (Hsa)
- cyp24a1 (cytochrome P450 family 24 subfamily A member 1): marker via orthology, IEA based on CYP24A1 (Hsa)
- stat3 (signal transducer and activator of transcription 3 gene 1): marker via orthology, IEA based on STAT3 (Hsa)
- pik3r3 (phosphoinositide-3-kinase regulatory subunit 3): implicated via orthology, IEA based on PIK3R3 (Hsa)
- foxa1 (forkhead box A1): marker via orthology, IEA based on FOXA1 (Hsa)
- tgfb1 (transforming growth factor beta 1): implicated via orthology, IEA based on TGFB1 (Hsa)
- eef2 (eukaryotic translation elongation factor 2, gene 1): marker via orthology, IEA based on EEF2 (Hsa)
- kdm6a (lysine demethylase 6A): implicated via orthology, IEA based on KDM6A (Hsa)
- fosl2 (FOS-like antigen 2): marker via orthology, IEA based on FOSL2 (Hsa)
- nos2 (nitric oxide synthase 2): marker via orthology, IEA based on NOS2 (Hsa)
- apc (adenomatous polyposis coli): implicated via orthology, IEA based on Apc (Rno)
- abhd5 (abhydrolase domain containing 5): marker via orthology, IEA based on ABHD5 (Hsa) | implicated via orthology, IEA based on ABHD5 (Hsa)
- fech (ferrochelatase): marker via orthology, IEA based on FECH (Hsa)
- mmp9.2 (matrix metallopeptidase 9 gene 2): marker via orthology, IEA based on MMP9 (Hsa)
- ubr5 (ubiquitin protein ligase E3 component n-recognin 5): implicated via orthology, IEA based on UBR5 (Hsa)
- lox (lysyl oxidase): implicated via orthology, IEA based on LOX (Hsa)
- anxa7 (annexin A7): marker via orthology, IEA based on ANXA7 (Hsa)

Further genes annotated to more specific terms (1):
runx1

Disease: colon adenocarcinoma
A colon carcinoma that derives from epithelial cells of glandular origin.
Identifier: DOID:234
Synonyms: adenocarcinoma of colon; adenocarcinoma of the colon; colonic adenocarcinoma
Parent terms: is a colorectal adenocarcinoma; is a large intestine adenocarcinoma; is a colon carcinoma
Child terms with annotated genes: colon signet ring adenocarcinoma (1)
